Disease: hepatic angiomyolipoma
Species: Xenopus laevis
Database: Alliance of Genome Resources disease annotations
Identifier: DOID:3317
Parent terms: is a angiomyolipoma; is a liver benign neoplasm
Evidence codes: IEA electronic annotation

Associated genes (2):
- tsc2.L (TSC complex subunit 2 L homeolog): implicated via orthology, IEA based on TSC2 (Hsa)
- tsc2.S (TSC complex subunit 2 S homeolog): implicated via orthology, IEA based on TSC2 (Hsa)
